Phenotype: nucleophagy: abnormal (sirolimus)
Species: Saccharomyces cerevisiae S288C
Database: Saccharomyces Genome Database phenotype annotations
Parent terms: is a nucleophagy: abnormal

Genes whose perturbation gives this phenotype (3):
- ATG1 (serine/threonine protein kinase ATG1): null, classical genetics, decreased formation of nuclear envelope protrusions (buds) containing bright puncta of Atg39-mCherry PMID:35061008
- ATG11 (autophagy protein ATG11): null, classical genetics, decreased formation of nuclear envelope protrusions (buds) containing bright puncta of Atg39-mCherry PMID:35061008
- ATG2 (Atg2p): null, classical genetics, decreased formation of nuclear envelope protrusions (buds) containing bright puncta of Atg39-mCherry PMID:35061008
